# protein complex involved in cell-matrix adhesion

Organism: Sus scrofa
Source: Gene Ontology annotations
Aspect: cellular component
Evidence codes: IEA electronic annotation

Any protein complex that is capable of carrying out some part of the process of cell-matrix adhesion.

Genes annotated directly (2):
- VTN (vitronectin): part of, IEA
- PLAUR (plasminogen activator, urokinase receptor): part of, IEA

Further genes annotated to more specific terms (8):
- EMILIN2 (elastin microfibril interfacer 2)
- TNR (tenascin R)
- MMRN1 (multimerin 1)
- EMILIN1 (elastin microfibril interfacer 1)
- COL27A1 (collagen type XXVII alpha 1 chain)
- EMILIN3 (elastin microfibril interfacer 3)
- TNC (tenascin C)
- TNN (tenascin N)

Identifier: GO:0098637
Parent terms: is a protein complex involved in cell adhesion
Child terms with annotated genes: collagen type XVII trimer (1); tenascin complex (3); EMILIN complex (3); multimerin complex (1)
